Organism: Homo sapiens
Source: Gene Ontology annotations
Aspect: biological process
Evidence codes: IBA biological aspect of ancestor; IEA electronic annotation; IMP mutant phenotype

Genes annotated directly (2):
- CTNS (cystinosin, lysosomal cystine transporter): involved in, IMP PMID:22649030
- MFSD12 (major facilitator superfamily domain containing 12): involved in, IMP PMID:33208952; IBA; IEA

Further genes annotated to more specific terms (15):
APPL1 TYRP1 OPN3 PMEL MGRN1 RAB38 POMC ASIP ATP7A CDH3 MC1R WNT5A GIPC1 RAPGEF2 ZEB2

GO term: regulation of melanin biosynthetic process
Any process that alters the frequency, rate or extent of the chemical reactions and pathways resulting in the formation of melanin.
Identifier: GO:0048021
Synonyms: regulation of melanin anabolism; regulation of melanin biosynthesis; regulation of melanin formation; regulation of melanin synthesis
Parent terms: is a regulation of secondary metabolite biosynthetic process
Regulates: regulates melanin biosynthetic process
Child terms with annotated genes: negative regulation of melanin biosynthetic process (6); positive regulation of melanin biosynthetic process (12)
